Organism: Xenopus tropicalis
Source: Gene Ontology annotations
Aspect: molecular function
Evidence codes: IBA biological aspect of ancestor

Genes annotated directly (2):
- nalf2 (NALCN channel auxiliary factor 2): contributes to, IBA
- nalf1 (NALCN channel auxiliary factor 1): contributes to, IBA

GO term: stretch-activated, monoatomic cation-selective, calcium channel activity
Enables the transmembrane transfer of a calcium ion by a channel that opens in response to a mechanical stress in the form of stretching.
Identifier: GO:0015275
Parent terms: is a calcium channel activity; is a mechanosensitive monoatomic cation channel activity
